Organism: Escherichia coli K-12
Source: Gene Ontology annotations
Aspect: molecular function
Evidence codes: EXP inferred from experiment; IBA biological aspect of ancestor; IDA direct assay; IEA electronic annotation

Genes annotated directly (1):
- pyrG (CTP synthetase): enables, EXP PMID:11336655; IDA PMID:12383057; IDA PMID:13692169; IDA PMID:3298209; 4 more

GO term: CTP synthase activity
Catalysis of the reaction: ATP + UTP + glutamine + H20= ADP + phosphate + CTP + glutamate.
Identifier: GO:0003883
Parent terms: is a ligase activity, forming carbon-nitrogen bonds
